GO term: negative regulation of SCF-dependent proteasomal ubiquitin-dependent catabolic process
Species: Homo sapiens
Database: Gene Ontology annotations
Description: Any process that stops or decreases the rate, frequency or extent of SCF-dependent proteasomal ubiquitin-dependent protein catabolic process, the chemical reactions and pathways resulting in the breakdown of a protein or peptide by hydrolysis of its peptide bonds, initiated by the covalent attachment of ubiquitin, with ubiquitin-protein ligation catalyzed by an SCF (Skp1/Cul1/F-box protein) complex, and mediated by the proteasome.
Identifier: GO:0062026
Parent terms: is a negative regulation of proteasomal ubiquitin-dependent protein catabolic process; is a regulation of SCF-dependent proteasomal ubiquitin-dependent protein catabolic process
Regulates: negatively regulates SCF-dependent proteasomal ubiquitin-dependent protein catabolic process
Aspect: biological process
Evidence codes: IBA biological aspect of ancestor; IDA direct assay; IMP mutant phenotype

Genes annotated directly (4):
- KAT2A (lysine acetyltransferase 2A): involved in, IDA PMID:25582197
- TTC36 (tetratricopeptide repeat domain 36): involved in, IMP PMID:40274799
- FBXO32 (F-box protein 32): involved in, IDA PMID:40307251
- STYX (serine/threonine/tyrosine interacting protein): involved in, IMP PMID:28007894; IBA
